# dATP diphosphatase activity

Organism: Sus scrofa
Source: Gene Ontology annotations
Aspect: molecular function
Evidence codes: IEA electronic annotation

Catalysis of the reaction: dATP + H2O = dAMP + H+ + diphosphate.

Genes annotated directly (1):
- NUDT1 (nudix hydrolase 1): enables, IEA

Identifier: GO:0008828
Synonyms: 2-hydroxy-(d)ATP pyrophosphatase activity; 2-hydroxy-(deoxy)adenosine-triphosphate pyrophosphatase activity; dATP pyrophosphohydrolase activity
Parent terms: is a nucleoside triphosphate diphosphatase activity
